DNA repair
Candida tropicalis MYA-3404, Gene Ontology annotations

The process of restoring DNA after damage. Genomes are subject to damage by chemical and physical agents in the environment (e.g. UV and ionizing radiations, chemical mutagens, fungal and bacterial toxins, etc.) and by free radicals or alkylating agents endogenously generated in metabolism. DNA is also damaged because of errors during its replication. A variety of different DNA repair pathways have been reported that include direct reversal, base excision repair, nucleotide excision repair, photoreactivation, bypass, double-strand break repair pathway, and mismatch repair pathway.

Identifier: GO:0006281
Parent terms: is a DNA metabolic process; is a DNA damage response
Child terms with annotated genes: recombinational repair (3); base-excision repair (5); nucleotide-excision repair (12); mismatch repair (9); double-strand break repair (8)
Aspect: biological process
Evidence codes: IEA electronic annotation

Genes annotated directly: acts upstream of or within, IEA (45):
ADAEC, APN1, APN2, CTRG_00118, CTRG_00417, CTRG_00481, CTRG_00503, CTRG_00586, CTRG_00756, CTRG_01064, CTRG_01241, CTRG_01837, CTRG_01943, CTRG_01959, CTRG_02224, CTRG_02631, CTRG_02793, CTRG_02929, CTRG_03391, CTRG_03756, CTRG_03903, CTRG_04789, CTRG_05058, CTRG_05704, EXO1,
HAT1, LIG4, MEC3, MRE11, NTG1, OGG1, POL32, RAD10, RAD18, RAD2, RAD50, RAD51, RAD52, RAD59, SEF1, SGS1, SMC1, SMC2, SMC4, TEL1

Further genes annotated to more specific terms (23):
CAS1, MMS21, MSH3, FPG1, CTRG_05493, RAD23, RAD14, MSH2, CTRG_05587, RAD3, PMS1, YKU80, MSH6, CTRG_00856, CTRG_00333, CTRG_01802, CTRG_00493, CTRG_00802, RAD1, MLH3, MLH1, CTRG_02789, CTRG_00376
